Diamond-Blackfan anemia 13
Mus musculus, Alliance of Genome Resources disease annotations

A Diamond-Blackfan anemia that has material basis in heterozygous mutation in the RPS29 gene on chromosome 14q21.3.

Identifier: DOID:0111889
Synonyms: DBA13; RPS29-related condition; RPS29-related Diamond-Blackfan anemia
Parent terms: is a autosomal dominant disease; is a Diamond-Blackfan anemia
Evidence codes: IEA electronic annotation

Associated genes (1):
- Rps29 (ribosomal protein S29): implicated via orthology, IEA based on RPS29 (Hsa)
